# stearic acid

Organism: Homo sapiens
Source: DSigDB
Evidence: PubChem bioassay activity

Targets (1):
- ESR1 (estrogen receptor 1): Potency 0.6113 uM; Potency 8.7076 uM; Ratio Potency (uM) 18.058 uM
